Organism: Rattus norvegicus
Source: Gene Ontology annotations
Aspect: biological process
Evidence codes: IDA direct assay; IEA electronic annotation; IEP expression pattern; IMP mutant phenotype; IPI physical interaction; ISO sequence orthology

Genes annotated directly (19):
- Cacna2d3 (calcium voltage-gated channel auxiliary subunit alpha2delta 3): involved in, IEP PMID:12606261
- Ccna2 (cyclin A2): involved in, IEP PMID:9275057
- Cfl1 (cofilin 1): involved in, IDA PMID:24195677
- Col2a1 (collagen type II alpha 1 chain): involved in, IEP PMID:18595745
- Creb1 (cAMP responsive element binding protein 1): involved in, IEP PMID:23865718
- Crk (CRK proto-oncogene, adaptor protein): involved in, IPI with Igf1r PMID:12837295
- Ctnnb1 (catenin beta 1): involved in, IEP PMID:20042609; IMP PMID:20042609
- Fbn1 (fibrillin 1): involved in, IEP PMID:17200203
- Foxj1 (forkhead box J1): involved in, IEP PMID:15530650
- Ghsr (growth hormone secretagogue receptor): involved in, IEP PMID:15680488
- Igf1: acts upstream of or within, ISO
- Igf1r: involved in, IPI with Crk PMID:12837295; IEP PMID:23349896
- Itgb3 (integrin subunit beta 3): involved in, IEP PMID:21932665
- Mapk1 (mitogen activated protein kinase 1): involved in, IEP PMID:9235900
- Pten (phosphatase and tensin homolog): involved in, IDA PMID:12700235
- Ptpn11 (protein tyrosine phosphatase, non-receptor type 11): involved in, IEP PMID:9139682
- Slc25a33 (solute carrier family 25 member 33): involved in, ISO
- Syap1 (synapse associated protein 1): involved in, IEA; ISO
- Tgfb1 (transforming growth factor, beta 1): involved in, IEP PMID:25335926

GO term: cellular response to insulin-like growth factor stimulus
Any process that results in a change in state or activity of a cell (in terms of movement, secretion, enzyme production, gene expression, etc.) as a result of an insulin-like growth factor stimulus.
Identifier: GO:1990314
Synonyms: cellular response to insulin-like growth factor
Parent terms: is a cellular response to peptide hormone stimulus
